Organism: Homo sapiens
Source: Enrichr library DepMap CRISPR GeneDependency CellLines 2023
Set type: genes whose CRISPR knockout reduces the fitness of a cancer cell line
Resource: https://depmap.org/

Genes (541):
AARS2, ABHD11, ACAD9, ACD, ACSL3, ADRM1, AGO3, AIFM1, AJM1, AKR1B15, ALG8, AMY2A, ANKRD52, ANKRD65, ARF1, ARHGAP11A, ARHGEF5, ARL4D, ARL6IP6, ARL8B, ARMC5, ASNS, ATP1B3, ATP23, ATP5ME,
ATP5PF, AVEN, BCL9L, BCS1L, BICRA, BIRC2, BMPR1A, BMPR2, BNIP3, BORCS5, BRAP, BRCA1, BRCA2, BRD1, BRD2, BRD9, BRPF1, BTAF1, BTBD7, C17orf58, C1QBP, C1QTNF4, C3orf38, CARM1, CARS2,
CCDC12, CCDC137, CCDC74B, CCDC87, CCL4, CCND2, CCP110, CD27, CD6, CDH11, CDK2AP1, CDK6, CDS2, CENPF, CEP131, CEP43, CEPT1, CHCHD3, CHST4, CHTF18, CIMAP3, CIP2A, CIT, CKS2, CLK2,
CMC1, COA5, COA6, COA7, COASY, COG2, COG4, COQ2, COQ7, COX10, COX11, COX4I1, COX5B, COX6C, COXFA4, CPAMD8, CS, CTBP2, CTC1, CTDSPL2, CTNNB1, CTXN1, CYC1, DARS2, DDA1,
DDX28, DICER1, DIPK1A, DLK1, DMAC1, DMRTC2, DNAAF5, DOLPP1, DPH6, DRAP1, DROSHA, E2F3, EAF1, EARS2, ECSIT, EED, EEF1D, EEFSEC, EIF3L, EIF4H, ELF2, ELOA, EML6, ENDOG, ENO1,
EP300, EPOP, ERCC1, ERCC6L, EXOC2, EXT2, FAAP100, FAM219A, FARS2, FASN, FASTKD5, FBLIM1, FDX1, FERMT2, FKBP1A, FOXO3, FOXRED1, GAL3ST4, GARIN1A, GART, GATAD2A, GATB, GATC, GCN1, GCSH,
GJC1, GLI4, GLRX3, GLRX5, GOLGA6B, GOLGA6D, GOLGA8M, GON4L, GOT2, GPI, GRINA, GRSF1, GSDMD, GSK3B, GZMA, H2AC7, H2BC17, H2BC26, H3C1, H3C10, H3C11, H3C3, H3C4, H3C7, H4C5,
H4C7, HAPSTR1, HARS2, HAT1, HCN2, HELZ2, HIGD2A, HNRNPA3, HOXA6, HOXA9, HOXD11, HSD17B10, HSD17B12, HSF1, HSPA14, HUS1, IBA57, ICE2, IDH3A, IER3, IGSF3, IMPDH2, INHBE, INO80E, INTS10,
IPPK, IRS4, IRX5, ISYNA1, ITPK1, JMJD6, KAT2A, KCNJ9, KDM8, KEAP1, KHDRBS1, KIF18B, KIFC2, KMT2A, KMT2B, KNTC1, KRT12, KRT83, KRTAP10-1, KRTAP10-8, KRTAP4-3, LAGE3, LAMTOR4, LARP1, LARS2,
LENG8, LGALS7B, LIG1, LRRC37A2, LSM12, LST1, MAFK, MAN1A2, MBTD1, MBTPS2, MCAT, MDM2, MEAK7, MED19, MED25, MEIS1, MEMO1, MEN1, METTL1, METTL15, METTL17, MICALL1, MICOS10, MICOS13, MIMS1,
MIPEP, MIX23, MKRN1, MLX, MOK, MPV17L2, MRM2, MRM3, MRPL1, MRPL12, MRPL14, MRPL16, MRPL17, MRPL18, MRPL19, MRPL20, MRPL23, MRPL24, MRPL3, MRPL40, MRPL44, MRPL46, MRPL47, MRPL48, MRPL50,
MRPL51, MRPL54, MRPL58, MRPL9, MRPS15, MRPS18B, MRPS2, MRPS25, MRPS26, MRPS27, MRPS28, MRPS30, MRPS31, MRPS6, MRPS7, MRPS9, MSL1, MT2A, MTF1, MTFMT, MTFP1, MTG1, MTIF2, MTRF1L, MTRFR,
MYB, MYCBP, MYSM1, MZF1, MZT2A, NAA30, NAA38, NACA2, NAGLU, NARS2, NASP, NDE1, NDUFA1, NDUFA10, NDUFA2, NDUFA6, NDUFA8, NDUFA9, NDUFAF3, NDUFAF4, NDUFAF7, NDUFB11, NDUFB4, NDUFB6, NDUFB8,
NDUFC1, NDUFS1, NDUFS2, NDUFS3, NDUFV1, NDUFV2, NFATC2IP, NFE2L3, NFKB2, NFRKB, NGRN, NIPAL2, NME2, NOA1, NPB, NSMCE1, NSMCE4A, NSUN4, NUP58, NUPR2, NXT1, OR1D5, OR2T2, OR4K1, OR5AU1,
OR8A1, OTUB1, OXSM, PARN, PARS2, PCGF3, PDCD5, PDCD6IP, PDCL3, PDE12, PDGFRA, PET117, PEX1, PGLS, PGP, PHF12, PIAS1, PIGS, PIGV, PIGY, PIK3CA, PLEKHM1, PNKP, POGZ, POLG,
POLG2, POLR1G, POT1, POU2F1, PPA2, PPIH, PPM1D, PPM1G, PRCC, PRDM10, PRDX2, PRPF39, PRRC2A, PSME2, PSMG1, PSPC1, PSTK, PTBP1, PTCD1, PTK2, PTMS, PTPRU, PYM1, PYURF, QRSL1,
RAB11A, RAB4A, RAD51B, RAD54L, RAD54L2, RANBP3, RARS2, RCC1L, REV3L, REXO2, RHOF, RILP, RING1, RMND1, RNASEH2A, RNASEH2C, RNF168, RNF40, RPUSD3, RPUSD4, RRAGA, RRP36, RTN4IP1, SAMD4A, SCRT1,
SDHB, SEPHS2, SEPSECS, SERHL2, SETD1B, SETDB1, SETX, SFR1, SIGLEC11, SIMC1, SINHCAF, SIVA1, SLC25A10, SLC25A22, SLC25A26, SLC25A5, SLC2A1, SLC30A9, SLC38A2, SLC4A1AP, SMAD9, SMARCA4, SMARCC1, SMARCD1, SMCHD1,
SMIM3, SNAI2, SPAG5, SPATA33, SPECC1L, SPRING1, SREBF1, SREK1, SSBP1, SSH1, SSX5, STAMBP, STN1, SUPT20H, SUZ12, SWI5, SYNCRIP, TADA1, TADA2A, TADA2B, TADA3, TAF4, TAF5L, TAF6L, TAFAZZIN,
TBC1D10C, TBC1D28, TCERG1, TEDC2, TEFM, TEN1, TFAP2C, TFPT, THAP5, THRAP3, TIMMDC1, TIPRL, TJP1, TKT, TLCD1, TMEM242, TMEM276, TOMM70, TRIM61, TRMT1, TRMT10C, TRMT6, TRNAU1AP, TRUB2, TSC22D2,
TSEN34, TSLIG3B, TSNARE1, TUBE1, TUFM, TWF1, TXNRD1, UBE2O, UBE2S, UBE2Z, UBIAD1, UFL1, UFM1, UNC50, UQCR11, UQCRQ, USP1, USP6, VEZF1, VMA21, VPS16, VTI1B, WAC, WARS2, WDR4,
WDR48, WDR54, XPR1, XRCC1, XRCC2, XRCC4, YIPF2, ZCWPW2, ZGRF1, ZNF284, ZNF425, ZNF521, ZNF622, ZNG1A, ZRANB2, ZSWIM8

Set: SYO1
